# PMC5958099-41598 2018 26093 MOESM2 ESM.xls-Up-regulated gene-Unnamed 0

Organism: Homo sapiens
Source: Enrichr library Rummagene signatures
Set type: gene sets mined from supplementary tables of open-access papers
Resource: https://rummagene.com/

Labelled up (225):
ADAMTSL5, ADGRG6, ADGRL1, AGFG2, ALDH3B2, ANGPTL4, ANKRD1, ANKRD11, ANO7, AOC2, AOX1, AP1S3, ARID3B, ARID5A, ARVCF, ATG4D, ATXN7L2, AXIN2, BAHCC1, BTG2, CAPN15, CCDC124, CCDC85B, CCDC86, CCND1,
CD74, CEBPD, CHI3L1, CIITA, COL16A1, COMTD1, CPA4, CRB1, CRIP3, CXCL1, CXCL2, CXCL3, CYSLTR2, DHCR7, DIO2, DKK1, DLGAP4, DMTN, DOHH, EDN2, EHD4, ENTREP3, ETV4, EVI2B, F2RL1,
FAM219A, FAM222B, FAM43A, FASN, FAXDC2, FBXL18, FGFBP1, FGG, FIGN, FKBP4, FOXF1, FYB2, GATAD2A, GLP2R, GNB3, GPRIN3, GPX1, GRIK1, GTPBP6, H2AC25, H3C13, H3C14, H3C15, HSPA1A, HSPA1B,
HSPH1, IL33, IL7R, INSIG1, IRX3, KALRN, KCNK3, KCNV2, KDM6B, KIRREL3, KLHL26, KLHL29, KRT19, KRT8, LAMA1, LAMA5, LAMP3, LDHAL6A, LDHAL6B, LDLR, LPCAT1, LRFN4, LRRC37A, LRRC37A2, LRRC37A3,
LRRC37B, LXN, LYPD1, LYPLA2, MAGIX, MAML2, MAPK4, MAST4, MBD3, MBOAT7, MEOX1, MFSD2A, MGAT4A, MIB2, MLANA, MRPL41, MSMO1, MSX1, MT1X, MT2A, MVD, MYH11, MYPN, MZT2A, MZT2B,
NACC2, NBEAL2, NDUFS7, NEU4, NFATC2, NFIC, NHERF2, NLRC5, NMNAT2, NPDC1, NR2F1, NRG1, NT5E, NTN3, OAS3, OGN, OMD, PBX1, PCSK9, PHLDA2, PKDCC, PLA2G15, PLCL2, PLS1, PPIF,
PPP2R2B, PRB1, PRB2, PRB3, PRB4, PRH1, PRH2, PRMT7, PRR12, PTPN23, PTPRZ1, RAB11B, RAI1, RARRES1, RBM38, RBPMS, RCN3, RPUSD1, RRM2, SAPCD2, SCAND1, SCARA3, SEMA4B, SERTAD1, SGSH,
SIPA1, SLC19A1, SLC1A1, SLC25A22, SLC26A11, SLC36A1, SLC38A12, SLC4A11, SQLE, SRM, SRRM2, SSTR1, SYNGAP1, TAGLN, TAS2R13, TBXA2R, TESK1, TGFB2, TICAM1, TLNRD1, TM4SF1, TMEM106A, TMEM109, TMEM201, TMOD1,
TMUB1, TNFRSF1B, TOGARAM2, TOR4A, TPPP, TPRG1L, TSPAN11, TSPAN13, TSPAN8, TTYH3, TUBB4B, UTS2, UTS2B, VSIR, VWA5A, WFS1, WIZ, WNT11, ZBTB7A, ZFHX3, ZFP36, ZNF524, ZNF703, ZNHIT2, ZYX

Study: PMC5958099
